Organism: Homo sapiens
Source: Enrichr library MAGMA Drugs and Diseases
Set type: genes mapped to variants associated with a trait
Resource: https://github.com/nybell/drugsets/tree/main/DATA/GENESETS

Genes (34):
- AANAT (aralkylamine N-acetyltransferase)
- ALOX5 (arachidonate 5-lipoxygenase)
- ASMT (acetylserotonin O-methyltransferase)
- BAX (BCL2 associated X, apoptosis regulator)
- BGLAP (bone gamma-carboxyglutamate protein)
- CALM1 (calmodulin 1)
- CALR (calreticulin)
- CYP1A2 (cytochrome P450 family 1 subfamily A member 2)
- CYP3A4 (cytochrome P450 family 3 subfamily A member 4)
- CYP3A43 (cytochrome P450 family 3 subfamily A member 43)
- CYP3A7 (cytochrome P450 family 3 subfamily A member 7)
- EPX (eosinophil peroxidase)
- ESR1 (estrogen receptor 1)
- GCLM (glutamate-cysteine ligase modifier subunit)
- GFAP (glial fibrillary acidic protein)
- GHRH (growth hormone releasing hormone)
- HTR2B (5-hydroxytryptamine receptor 2B)
- IFNG (interferon gamma)
- IL1B (interleukin 1 beta)
- MAOB (monoamine oxidase B)
- MAP2 (microtubule associated protein 2)
- MPO (myeloperoxidase)
- MTNR1A (melatonin receptor 1A)
- MTNR1B (melatonin receptor 1B)
- MYC (MYC proto-oncogene, bHLH transcription factor)
- NQO2 (N-ribosyldihydronicotinamide:quinone dehydrogenase 2)
- PER1 (period circadian regulator 1)
- PIK3CG (phosphatidylinositol-4,5-bisphosphate 3-kinase catalytic subunit gamma)
- PRL (prolactin)
- RARA (retinoic acid receptor alpha)
- RORA (RAR related orphan receptor A)
- RORB (RAR related orphan receptor B)
- TGFB1 (transforming growth factor beta 1)
- TMSB10 (thymosin beta 10)

Gene set: Sleep Cycle Support
